Movement Disorders
Homo sapiens, Enrichr library GeDiPNet 2023

Set type: genes associated with a disease
Resource: http://gedipnet.bicnirrh.res.in/

Genes (221):
ITPR1, LYST, MT-TL1, TCF4, RICTOR, ADNP, LETM1, MYO5A, AP4M1, TELO2, PIGN, VPS13B, CLTC, NDUFAF6, VAMP2, ATRX, KCNA2, SARDH, ASXL1, BCS1L, GJB1, CTNNB1, CAMK2A, SH3TC2, CCDST,
RYR1, TSEN54, GNAO1, CACNA1A, SERPINA1, TMPRSS3, EMC1-AS1, GPT2, PURA, NUBPL, MPZ, PLPBP, VARS2, SETX, PDHA1, ARID1B, FUS, CBL, NPC1, ZC4H2, DLG3, KCNN2, MAN2B1, CCND2, G6PD,
STXBP1, DOCK3, CAMK2B, SON, CTBP1, CHD7, RBFOX2, LRRK2, SACS, HPRT1, DRD2, MMACHC, ARC, POLR3H, CP, FLVCR1, CTCF, SLC12A2, TSEN2, FLG, CACNA1D, CYP21A2, SPAST, MRPS22, KMT2A,
CDKL5, DDX3X, PMPCA, SCN1A-AS1, MT-ND5, MEF2C, PPT1, GJA1, DNMT3A, GAN, OPA1, SLC26A2, RHOBTB2, GATAD2B, ALDH5A1, OGDH, EP300, SLC2A3, TMEM67, DRD1, RARB, ADORA2A, NSD2, CCN6, KMT2D,
ATL1, EYA4, ACHE, ACO2, SMARCA2, PTEN, PSAP, CNR1, ATXN7, MT-TP, CACNA1B, TSEN34, WDR45, BRCA2, UBE3A, FOXG1, SYNGAP1, C11orf65, PNKP, LAMA1, DHCR7, OPRM1, KCNQ2, HDAC3, NKX2-1,
MT-TQ, SURF1, SLC2A1, TRAK1, STX1B, NR4A2, ATP1A3, TCF20, CTNND2, GABBR2, HSD17B10, CASK, ZBTB18, ALDH7A1, GRIN1, FOLR1, EIF2B5, SLC13A5, MICU1, GRIA4, OFD1, SPG7, FTL, PGAP3, ZNF335,
PMM2, MCCC1, NRG1, KCTD7, PTCHD1, BRAF, ADGRG1, CLN8, EXOC6B, ATP1A2, NFIA, NGLY1, EMC1, TUBA1A, CRH, NTNG1, CTBP1-AS, SATB2, COL4A1, HARS1, EBF3, SCN8A, KIF1A, RAB39B, SCN1A,
KMT2B, TBC1D24, SYT1, HIKESHI, MT-TF, MECP2, ADCY5, SLC52A2, MT-TK, KDM5C, HTT, CSTB, ERCC6, ADAR, ATM, CSF1R, PDE6A, UTS2, GJC2, MT-TH, MCCC2, PDYN, MT-TS2, DRD3, POGZ,
TUBB4A, FOSB, SNHG14, CDKN2A, TET3, TH, PRRT2, GBA1, MT-TS1, CUL4B, PRNP, MED13L, ZFYVE26, GABRB3, NELFA, SMC1A, SGSH, PAX6, XK, HEXA, ATP8A2
